CDP
Homo sapiens, Harmonizome dataset HMDB Metabolites of Enzymes

A pyrimidine ribonucleoside 5'-diphosphate having cytosine as the nucleobase. (Chemical Entities of Biological Interest Ontology, CHEBI_17239)

Link: http://www.hmdb.ca/metabolites/HMDB01546
Set type: metabolite
Association: protein-metabolite associations by manual literature curation
Measurement: association by literature curation

Genes (31):
NME4, PFKM, PKM, PFKP, RRM2, CMPK1, NME7, NME1, NUDT8, NUDT18, PNPT1, DOLK, CMPK2, NME3, ENTPD6, ENTPD1, CANT1, NME5, NUDT17, NUDT15, PKLR, ENTPD8, PFKL, NME6, RRM2B,
ENTPD5, RRM1, ENTPD4, NME2, NME2P1, ENTPD3
